Organism: Homo sapiens
Source: miEAA, miRTarBase mature

microRNAs (1):
hsa-miR-133a-3p

microRNA set: Foxl2
